Organism: Pseudomonas syringae pv. tomato DC3000
Source: iModulonDB, dataset modulome
Method: independent component analysis of an RNA expression compendium
Expression variance explained: 1.26%

Member genes:
- PSPTO_RS29830: type III effector AvrRps4
- PSPTO_0097: DUF1127 domain-containing protein [Function unknown]
- lysA (PSPTO_0209): diaminopimelate decarboxylase [Amino acid transport and metabolism]
- iucD (PSPTO_0211): lysine N(6)-hydroxylase/L-ornithine N(5)-oxygenase family protein [Energy production and conversion]
- iaaL (PSPTO_0371): AMP-binding protein [Coenzyme transport and metabolism]
- algA (PSPTO_1232): mannose-1-phosphate guanylyltransferase/mannose-6-phosphate isomerase [Cell wall/membrane/envelope biogenesis]
- algF (PSPTO_1233): alginate biosynthesis protein AlgF [Cell wall/membrane/envelope biogenesis]
- algJ (PSPTO_1234): alginate O-acetylase [Function unknown]
- algI (PSPTO_1235): MBOAT family protein [Cell wall/membrane/envelope biogenesis]
- algL (PSPTO_1236): mannuronate-specific alginate lyase [Cell wall/membrane/envelope biogenesis]
- dgoK (PSPTO_2177): 2-dehydro-3-deoxygalactonokinase [Carbohydrate transport and metabolism]
- PSPTO_2180: MFS transporter [Carbohydrate transport and metabolism]
- PSPTO_5642: hypothetical protein
- avrPto1 (PSPTO_4001): type III effector protein AvrPto1 [Function unknown]
- PSPTO_4199: hypothetical protein
- cfl (PSPTO_4680): acyl--CoA ligase [Lipid transport and metabolism]
- cfa1 (PSPTO_4681): acyl carrier protein [Lipid transport and metabolism]
- cfa2 (PSPTO_4682): coronafacic acid dehydratase [Lipid transport and metabolism]
- cfa3 (PSPTO_4683): beta-ketoacyl-[acyl-carrier-protein] synthase family protein [Lipid transport and metabolism]
- cfa4 (PSPTO_4684): coronafacic acid synthetase
- cfa5 (PSPTO_4685): acyl--CoA ligase [Lipid transport and metabolism]
- cfa6 (PSPTO_4686): type I polyketide synthase [Secondary metabolites biosynthesis, transport, and catabolism]
- cfa7 (PSPTO_4687): type I polyketide synthase [Secondary metabolites biosynthesis, transport, and catabolism]
- PSPTO_4688: PaaI family thioesterase
- ccrA (PSPTO_4689): crotonyl-CoA carboxylase/reductase [Energy production and conversion]
- cfa9 (PSPTO_4690): thioesterase [Secondary metabolites biosynthesis, transport, and catabolism]
- cmaD (PSPTO_4707): acyl carrier protein [Secondary metabolites biosynthesis, transport, and catabolism]
- cmaE (PSPTO_4708): alpha/beta fold hydrolase [Function unknown]
- cmaA (PSPTO_4709): L-allo-isoleucine:holo-[CmaA peptidyl-carrier protein] ligase [Secondary metabolites biosynthesis, transport, and catabolism]
- cmaB (PSPTO_4710): chlorinating enzyme [Secondary metabolites biosynthesis, transport, and catabolism]
- cmaC (PSPTO_4711): coronamic acid synthetase CmaC
- cmaT (PSPTO_4712): alpha/beta fold hydrolase [Secondary metabolites biosynthesis, transport, and catabolism]
- PSPTO_4713: alanyl-tRNA editing protein [Function unknown]
- cmaU (PSPTO_4714): LysE family transporter [Amino acid transport and metabolism]
- PSPTO_4716: hypothetical protein
- hopAO1 (PSPTO_4722): effector protein hopD2 [Signal transduction mechanisms]
- PSPTO_4723: DUF1330 domain-containing protein [Function unknown]

iModulon: Coronatine iModulon
Function: Coronatine biosynthesis: coronamic acid and coronafacic acid; alginate biosynthesis; type III effectors
Category: Exometabolites
